Metabotropic glutamate receptor 6 (mGluR6)
Therapeutic Target Database, literature-reported target

Gene: GRM6
Synonyms: MGLUR6; GPRC1F
Class: GPCR glutamate
Function: G-protein coupled receptor for glutamate. Ligand binding causes a conformation change that triggers signaling via guanine nucleotide-binding proteins (G proteins) and modulates the activity of down-stream effectors, such as adenylate cyclase. Signaling inhibits adenylate cyclase activity (By similarity). Signaling stimulates TRPM1 channel activity and Ca(2+) uptake. Required for normal vision.

Drugs by highest clinical status
Investigative: homo-AMPA (agonist); 1-benzyl-APDC (agonist); THPG (antagonist); PHCCC (modulator (allosteric modulator)); LSP4-2022 (agonist); (S)-3,4-DCPG (agonist); ACPT-I (agonist); LSP1-2111 (agonist); MAP4 (antagonist); MPPG (antagonist); [3H]LY341495 (antagonist); alpha-methylserine-O-phosphate (antagonist); L-AP4 (agonist); (1S,3R)-ACPD (agonist); L-CCG-I (agonist); L-serine-O-phosphate (agonist)
